Set: r6 alar plate
Species: Mus musculus
Database: Enrichr library Allen Brain Atlas
Set type: genes expressed above or below the brain average in a brain structure
Resource: http://www.brain-map.org/

Up-regulated or higher (301):
Cfl2, Naalad2, Tyw2, Crbn, Atic, Cc2d1b, Pmp22, Kcnj14, Trim72, Gpr82, Tapt1, Cyp7a1, Fam161a, Or13g1, Dock8, Bcam, Zcwpw2, Slc4a8, Eaf1, Klrd1, Dnajc25, Trpv4, Nr2c2ap, Rpp14, Copb2,
Acad11, Ttbk2, Ttk, Slc44a3, Glra4, Tas1r3, Pigz, Hars1, Ccdc68, Hspb1, Oas1b, Ubr1, Tm2d1, Dock11, Qtrt2, Fastkd1, Rpl12, Ube2r2, Zfp296, Cpvl, Urb2, Dmp1, Slc10a4, Zfp37, Casp14, Nod1,
MAGEA11, Rtn2, Col14a1, Trex2, Ppl, Itpr3, Ing1, Mrpl10, Dis3, Gne, Utp6, Slc9d1, Cast, Cdc25c, Anxa2, Spata16, Sync, Slc7a7, Acly, Hspb8, Adam19, Clec4n, Gbx2, Spdya, Popdc3,
Fbxo5, Tyms, Tnnt2, Calcb, Itpr2, Rptn, Mtap, Tc2n, Slc26a5, Stk31, Zfp654, Arl6ip6, Aanat, Klhl8, Ano10, Sarm1, TAS2R60, Gstm3, Pcyt1b, Esyt1, Tti2, Scamp1, Lipe, Gsr, Tnni3k,
Best2, Siah3, Gpx2, Dio1, Gml, Slc35f2, Cd151, Sv2c, C9ORF173, Gfus, Sec31a, Msh2, KIAA1919, Ublcp1, Tssk3, Scpep1, Gimap1-gimap5, TAS2R1, Plce1, Tmem207, Hal, Capn1, Ncr1, Lrrc14, Tns1,
Lrrc27, Chodl, Gyg1, Aste1, Ninj1, Eci2, Atg2a, Smad6, Bpifc, Hspb2, Slc11a2, Tnni1, Slc5a7, Galnt12, Spink5, Stk32a, Eda2r, Sox11, Gen1, Snip1, C10ORF88, Pappa, Vac14, Lims1, Scaper,
P2ry2, R3hdml, Mrpl47, Asb14, Gpr107, Snx8, C2cd2, Umodl1, Dmrt3, Msn, Axin1, Lsm3, Cavin1, Itga3, Gmpr, Slc9a8, Epc2, Gsdmd, Ceacam19, Tbc1d2b, Shisal2b, Cldn14, Kazald1, Comtd1, Spr,
Rab2b, Pdgfd, Spryd4, Cep290, Agps, Tlr8, Kcnj13, Trim42, Abca7, Cd55, Pcyt1a, Ip6k3, Fermt3, Rarres1, Nccrp1, Senp5, Mecom, Gsdme, Kcnq4, Il7, N4bp2, Ankrd35, Myo1a, Or4k1, Saxo6,
Nrg4, Kcnj1, Evpl, Slc38a4, Cmc1, Layn, Taf6l, Pex14, Hscb, Peli3, Sit1, Siglec1, Glud1, Jak1, Eral1, Rfk, P2rx6, Krt13, Wnt10b, Plpp4, Lgals1, G6pc2, Slc35h1, Cpt1a, Anxa4,
Mrgprf, Eif4b, Capn2, Ints2, Phox2b, Irak3, Ints9, Dipk1a, Cda, Lmod2, Dcun1d4, Tmem62, Lyzl6, Slurp1, Ghsr, Ghrh, Gja3, Tigd4, Timm17a, Rorc, Ascl2, Glyat, Surf2, Pus7l, Plcd4,
Brs3, Zkscan2, Osbpl7, Zfp511, Mrgprd, Rtp1, Pacrg, C5ORF47, Lsg1, Slc15a5, Cep70, Gem, Sftpc, Entpd3, Rnase11, Tbx15, Pfn3, Fam111a, Apobr, TP53BP2, Ttc9c, Pigo, Ucp1, Chpf, Slc18a3,
CST9L, Wdr81, A4galt, Dffa, Pax8, SERPINA3, Nrl, Pglyrp2, Parp16, ZNF519, ZNF764, Adat2, Bckdk, Folr1, Dscc1, Tekt5, Tmem160, Slc17a3, Steap4, Ddx52, Khk, Pwwp3b, Prss37, Gpr157, Zup1

Down-regulated or lower (300):
Hnrnpu Cpsf7 Gpr146 Tmem119 Kri1 Slc25a38 Cacna1e Flrt3 Ncoa5 Kcnf1 Itm2b Grik5 Ldb1 Hspa1l Hspa2 Rgs8 Rln1 Txndc12 Ptprn2 Baiap2 Ssbp4 Pdzd4 Armc10 Apip Enoph1
Rxfp3 Slc17a9 Rps3 Gpr26 Gabra4 Ppp2r2c Dapk1 E2f1 Clp1 Vps33a Sdccag8 Kcng3 Cyc1 Csmd1 Camk2a Sergef Senp2 Ppp1r11 Gtf2a1 Stmn1 Pim1 Egr1 Adgrl3 Mprip Mlf2
Rbm7 Klf4 Cilk1 Slc2a13 Ccnd1 Fancl Dcaf12 Anks4b Ptk2 Hddc3 Mcfd2 Rgma Parp8 Efna2 Il1rapl1 Phc1 Pcdh18 Rasal1 Barhl2 Rflnb Pisd Rorb Foxj2 Cpne7 Snrnp70
Npas2 Eef1g Iyd Scn3b Igsf8 Unc5d Slc1a3 Ap3m2 Api5 Grik3 Shisa7 Fxr2 C1ORF95 Tspyl1 Col25a1 Mdm4 Alas1 Slc6a1 Nxph3 Lrrtm1 Tsnax Itm2c Macroh2a1 Mis12 Dync2h1
Tnrc6b Syngr3 Vmac Zmym3 Snx33 Sox2 Fyn Cdk17 Oaf Pcdhga10 Lama4 Slc6a7 Nnat Rpl11 Rxrg Rapgefl1 Agap2 Retreg2 Pes1 Synpr Bex4 Zfp36l1 Slc24a3 LOC102288414 Drd1
Snx15 Lrfn5 Slc13a5 Rnf114 Anapc16 Acox1 Rtl6 Cnot3 C4ORF29 Sidt1 Chrm1 Pum1 Tub C16ORF91 Zscan22 Anks1b Trank1 Ldha Grm7 Alk Camk2b Dgcr8 Erc2 Nell2 Kynu
Rnase13 Dlk2 Pprc1 Sbf2 Cyp46a1 Safb Marcksl1 Casd1 Grm1 Fkbp1a Ppp1r16a Lrrc3b Hpcal4 Fam20b Vax1 Sfxn3 Cacna2d1 Ncor1 Calb1 Zfp207 Cpne5 Nlgn3 Cby1 Myt1l Mast3
Mansc1 Fxn KIAA2022 Igfbpl1 Wdr5 Pnma2 Syt6 Tmem38a Snd1 KIAA1467 Ereg Pdia5 Fbxl16 Evc Ncoa3 Hmgn1 Npy Sh3kbp1 Prrc2a Bex1 Ankra2 Cxadr Sap130 Ppic Cntnap3
Pdx1 Snai2 Il10rb Cav3 Prkca Cga Hsd17b6 Igfbp5 Kdm3a Slc35a1 Ly6h Pcdhga12 Marveld1 Pkm Prrc1 Sdc3 Doc2b Unk Gabbr1 Rbbp7 Ccr6 Epor Ocln Matk Esco1
Astn1 Osgep Cyp7b1 Stk32c Tpd52 Slco2a1 Slc1a2 Slc16a13 Chd5 Zfp827 Syt1 Chd3 ZNF644 Cdh11 Ift38 Nktr Pea15a Med29 Lrrn3 Shank2 Rbm5 Zmynd8 Cdk5r1 Nob1 Gria1
Sulf2 Nucks1 Dpy19l3 Tef Myom3 Fam120c Nedd8 Spats2l Llgl2 Ripor2 Gda Rims3 Gap43 Nos3 Ddx5 Myo1b Sec61a1 Syngap1 Morf4l2 Prrc2c Ncald Sprn Dnajc4 Sar1a Srsf2
Jph4 Grk3 Man1a2 Cxcl14 C1qc Pcp4 Rhbdl1 Plk2 Gria2 Dcaf7 Fos Ptpro Fbxo25 Nedd4l Celf2 Herc1 Lratd1 Etv5 Cbx7 Ctxn1 Foxf2 Tpm3 Optc Scn2a Kif24
